Alport syndrome 2
Homo sapiens, Alliance of Genome Resources disease annotations

An Alport syndrome that has material basis in homozygous or compound heterozygous mutation in the COL4A3 or the COL4A4 gene, both of which map to chromosome 2q.

Identifier: DOID:0110033
Synonyms: Alport syndrome 2, autosomal recessive; Alport syndrome type 2; ATS2; autosomal recessive Alport syndrome
Parent terms: is a autosomal recessive disease; is a Alport syndrome
Evidence codes: IAGP association of genotype and phenotype; IEA electronic annotation

Associated genes (3):
- MPV17 (mitochondrial inner membrane protein MPV17): implicated via orthology, IEA based on Mpv17 (Mmu)
- COL4A3 (collagen type IV alpha 3 chain): implicated via orthology, IEA based on Col4a3 (Mmu)
- COL4A4 (collagen type IV alpha 4 chain): implicated, IAGP | implicated via orthology, IEA based on Col4a4 (Mmu)
